Pathway: Hypophosphatasia
Species: Homo sapiens
Database: SMPDB, Enrichment Map gene sets
Identifier: SMP0000503

Genes (5):
AOX1, PNPO, ALPL, PDXK, PDXP
